# regulation of binding of sperm to zona pellucida

Organism: Homo sapiens
Source: Gene Ontology annotations
Aspect: biological process
Evidence codes: IDA direct assay; NAS non-traceable author statement

Any process that modulates the frequency, rate or extent of binding of sperm to the zona pellucida.

Genes annotated directly (1):
- PAEP (progestagen associated endometrial protein): involved in, IDA PMID:17192260; NAS PMID:25422905

Complexes and other annotated entities (1):
- Glycodelin complex: involved in, NAS PMID:25422905

Further genes annotated to more specific terms (3):
- ASTL (astacin like metalloendopeptidase)
- ZP4 (zona pellucida glycoprotein 4)
- ZP3 (zona pellucida glycoprotein 3)

Identifier: GO:2000359
Parent terms: is a regulation of cellular process
Regulates: regulates binding of sperm to zona pellucida
Child terms with annotated genes: negative regulation of binding of sperm to zona pellucida (3)
